# amine catabolic process

Organism: Candida parapsilosis CDC317
Source: Gene Ontology annotations
Aspect: biological process
Evidence codes: IEA electronic annotation

The chemical reactions and pathways resulting in the breakdown of any organic compound that is weakly basic in character and contains an amino or a substituted amino group. Amines are called primary, secondary, or tertiary according to whether one, two, or three carbon atoms are attached to the nitrogen atom.

Genes annotated directly (1):
- AMO1 (Amo1p): acts upstream of or within, IEA

Identifier: GO:0009310
Synonyms: amine breakdown; amine catabolism; amine degradation
Parent terms: is a catabolic process; is a amine metabolic process
